GOMF_ORGANIC_ACID_SODIUM_SYMPORTER_ACTIVITY
Homo sapiens, MSigDB 2026.2.Hs, GO molecular function

organic acid:sodium symporter activity

Exact source: GO:0005343

Members (37):
- SLC6A9 (solute carrier family 6 member 9)
- SLC23A2 (solute carrier family 23 member 2)
- SLC6A14 (solute carrier family 6 member 14)
- SLC6A5 (solute carrier family 6 member 5)
- SLC5A6 (solute carrier family 5 member 6)
- SLC6A8 (solute carrier family 6 member 8)
- SLC10A2 (solute carrier family 10 member 2)
- SLC5A12 (solute carrier family 5 member 12)
- SLC6A1 (solute carrier family 6 member 1)
- SLC1A1 (solute carrier family 1 member 1)
- SLC6A7 (solute carrier family 6 member 7)
- SLC13A5 (solute carrier family 13 member 5)
- SLC1A7 (solute carrier family 1 member 7)
- SLC13A2 (solute carrier family 13 member 2)
- SLC6A11 (solute carrier family 6 member 11)
- SLC13A3 (solute carrier family 13 member 3)
- SLC10A5 (solute carrier family 10 member 5)
- SLC1A6 (solute carrier family 1 member 6)
- SLC38A2 (solute carrier family 38 member 2)
- SLC6A6 (solute carrier family 6 member 6)
- SLC38A7 (solute carrier family 38 member 7)
- SLC6A19 (solute carrier family 6 member 19)
- SLC5A8 (solute carrier family 5 member 8)
- SLC1A2 (solute carrier family 1 member 2)
- SLC5A5 (solute carrier family 5 member 5)
- SLC6A17 (solute carrier family 6 member 17)
- SLC10A6 (solute carrier family 10 member 6)
- SLC23A1 (solute carrier family 23 member 1)
- SLC38A1 (solute carrier family 38 member 1)
- SLC10A1 (solute carrier family 10 member 1)
- SLC10A3 (solute carrier family 10 member 3)
- SLC6A13 (solute carrier family 6 member 13)
- SLC6A20 (solute carrier family 6 member 20)
- SLC6A15 (solute carrier family 6 member 15)
- SLC6A12 (solute carrier family 6 member 12)
- SLC38A4 (solute carrier family 38 member 4)
- SLC1A3 (solute carrier family 1 member 3)
